Organism: Homo sapiens
Source: miEAA, miRTarBase mature

microRNAs (61):
- hsa-miR-1249-5p
- hsa-miR-1285-5p
- hsa-miR-147a
- hsa-miR-148a-3p
- hsa-miR-148b-3p
- hsa-miR-152-3p
- hsa-miR-1827
- hsa-miR-192-5p
- hsa-miR-215-5p
- hsa-miR-217-5p
- hsa-miR-2355-5p
- hsa-miR-2682-5p
- hsa-miR-34a-5p
- hsa-miR-34b-5p
- hsa-miR-34c-5p
- hsa-miR-361-5p
- hsa-miR-3692-3p
- hsa-miR-374a-3p
- hsa-miR-3911
- hsa-miR-412-3p
- hsa-miR-4275
- hsa-miR-4302
- hsa-miR-4436b-5p
- hsa-miR-4442
- hsa-miR-4474-3p
- hsa-miR-449a
- hsa-miR-449b-5p
- hsa-miR-449c-5p
- hsa-miR-4510
- hsa-miR-4687-3p
- hsa-miR-4695-3p
- hsa-miR-4719
- hsa-miR-4773
- hsa-miR-492
- hsa-miR-5011-5p
- hsa-miR-5094
- hsa-miR-513b-5p
- hsa-miR-5683
- hsa-miR-6076
- hsa-miR-6127
- hsa-miR-6129
- hsa-miR-6130
- hsa-miR-6133
- hsa-miR-644a
- hsa-miR-6499-3p
- hsa-miR-6509-3p
- hsa-miR-6511a-3p
- hsa-miR-6511b-3p
- hsa-miR-6515-5p
- hsa-miR-6731-5p
- hsa-miR-6734-3p
- hsa-miR-6754-3p
- hsa-miR-6760-5p
- hsa-miR-6784-3p
- hsa-miR-6797-3p
- hsa-miR-6797-5p
- hsa-miR-6807-3p
- hsa-miR-6862-3p
- hsa-miR-7847-3p
- hsa-miR-7974
- hsa-miR-8085

microRNA set: TMEM246
